Gene set: GOBP_COPULATION
Species: Homo sapiens
Database: MSigDB 2026.2.Hs, GO biological process
Description: copulation
Exact source: GO:0007620

Members (12):
- ABAT (4-aminobutyrate aminotransferase)
- AVPR1A (arginine vasopressin receptor 1A)
- EDDM3A (epididymal protein 3A)
- EDNRB (endothelin receptor type B)
- KLK14 (kallikrein related peptidase 14)
- OXT (oxytocin/neurophysin I prepropeptide)
- P2RY1 (purinergic receptor P2Y1)
- PI3 (peptidase inhibitor 3)
- SEMG1 (semenogelin 1)
- SERPINA5 (serpin family A member 5)
- TAC1 (tachykinin precursor 1)
- TACR1 (tachykinin receptor 1)
